synpolydactyly
Xenopus laevis, Alliance of Genome Resources disease annotations

A syndactyly characterized by an increased number of digits; often a result of a mutation in the HOXD13 gene.

Identifier: DOID:0060242
Synonyms: syndactyly type 2
Parent terms: is a syndactyly
Evidence codes: IEA electronic annotation

Associated genes (2):
- hoxd13.L (homeobox D13 L homeolog): implicated via orthology, IEA based on HOXD13 (Hsa)
- hoxd13.S (homeobox D13 S homeolog): implicated via orthology, IEA based on HOXD13 (Hsa)
